AGN 192836
Homo sapiens, Probes & Drugs

Targets (6):
- ADRA1A (adrenoceptor alpha 1A): biochemical pActivity 5.68
- ADRA1B (adrenoceptor alpha 1B): biochemical pActivity 5.68
- ADRA1D (adrenoceptor alpha 1D): biochemical pActivity 5.68
- ADRA2A (adrenoceptor alpha 2A): cellular pActivity 8.41
- ADRA2B (adrenoceptor alpha 2B): cellular pActivity 7.24
- ADRA2C (adrenoceptor alpha 2C): cellular pActivity 7.95
